microRNA set: xylulose catabolic process (GO:0005998)
Species: Homo sapiens
Database: miEAA, GO Annotations indirect mature

microRNAs (4):
hsa-miR-183-3p, hsa-miR-4452, hsa-miR-8081, hsa-miR-889-3p
